Relations of Homo sapiens PCDHGA9 in curated interaction databases, through Pathway Commons

PCDHGA9 interacts with BACE2 (BioGRID) [PMID 33961781]; CBX6 (BioGRID) [PMID 33961781]; DAG1 (BioGRID) [PMID 33961781]; DENND5A (BioGRID) [PMID 33961781]; DHFR2 (BioGRID) [PMID 33961781]; KANSL3 (BioGRID) [PMID 33961781]; LETMD1 (BioGRID) [PMID 33961781]; LTBP1 (BioGRID) [PMID 33961781]; NAGPA (BioGRID) [PMID 33961781]; NOMO1 (BioGRID) [PMID 33961781]; PCDHA9 (BioGRID) [PMID 33961781]; PCDHGA12 (BioGRID) [PMID 33961781]; PCDHGA3 (BioGRID) [PMID 33961781]; PCDHGA4 (BioGRID) [PMID 33961781]; PCDHGA5 (IntAct/BioGRID) [PMID 28514442, 33961781]; PCDHGA8 (BioGRID) [PMID 33961781]; PCDHGB1 (IntAct/BioGRID) [PMID 28514442, 33961781]; PCDHGB2 (BioGRID) [PMID 33961781]; PDXDC1 (BioGRID) [PMID 33961781]; PIWIL4 (BioGRID) [PMID 33961781]; POMGNT1 (BioGRID) [PMID 33961781]; RNF130 (BioGRID) [PMID 33961781]; RPL23 (BioGRID) [PMID 33961781]; RSPRY1 (BioGRID) [PMID 33961781]; SLC10A7 (BioGRID) [PMID 33961781].
PCDHGA9 interacts with SLITRK6 (BioGRID) [PMID 33961781]; TM9SF4 (BioGRID) [PMID 33961781]; TMEM132A (BioGRID) [PMID 33961781]; TMEM223 (BioGRID) [PMID 33961781]; UBQLN2 (IntAct/BioGRID) [PMID 32296183]; ZFHX3 (BioGRID) [PMID 33961781].